Organism: Homo sapiens
Source: miEAA, miRTarBase mature

microRNAs (61):
- hsa-miR-6766-5p
- hsa-miR-4722-5p
- hsa-miR-7160-5p
- hsa-miR-661
- hsa-miR-6499-3p
- hsa-miR-512-5p
- hsa-miR-4695-5p
- hsa-miR-4252
- hsa-miR-766-3p
- hsa-miR-6512-3p
- hsa-miR-6775-3p
- hsa-miR-1291
- hsa-miR-4529-3p
- hsa-miR-510-5p
- hsa-miR-1269a
- hsa-miR-663b
- hsa-miR-4433a-3p
- hsa-miR-5009-5p
- hsa-miR-328-3p
- hsa-miR-4483
- hsa-miR-25-5p
- hsa-miR-6808-5p
- hsa-miR-4649-3p
- hsa-miR-1276
- hsa-miR-1269b
- hsa-miR-455-3p
- hsa-miR-6884-5p
- hsa-miR-29b-2-5p
- hsa-miR-940
- hsa-miR-3664-3p
- hsa-miR-6748-5p
- hsa-miR-6516-5p
- hsa-miR-7850-5p
- hsa-miR-5087
- hsa-miR-5690
- hsa-miR-345-3p
- hsa-miR-6720-5p
- hsa-miR-6756-5p
- hsa-miR-665
- hsa-miR-4520-2-3p
- hsa-miR-8058
- hsa-miR-4768-3p
- hsa-miR-1827
- hsa-miR-6893-5p
- hsa-miR-6745
- hsa-miR-7976
- hsa-miR-4478
- hsa-miR-98-5p
- hsa-miR-6851-3p
- hsa-miR-4327
- hsa-miR-34a-5p
- hsa-miR-4793-3p
- hsa-miR-485-5p
- hsa-miR-1293
- hsa-miR-6849-3p
- hsa-miR-1247-3p
- hsa-miR-3929
- hsa-miR-508-5p
- hsa-miR-7703
- hsa-miR-363-5p
- hsa-miR-4537

microRNA set: HIST1H2AG
